Relations of Homo sapiens KLHL8 in curated interaction databases, through Pathway Commons

KLHL8 interacts with ADAMTS13 (BioGRID) [PMID 33961781]; ANKRD39 (BioGRID) [PMID 33961781]; ARMC9 (IntAct/BioGRID) [PMID 32296183]; ATXN1 (IntAct/BioGRID/HPRD) [PMID 16713569]; BMI1 (BioGRID) [PMID 24457600]; CA8 (IntAct/BioGRID) [PMID 32296183]; CCDC120 (IntAct/BioGRID) [PMID 28514442, 33961781]; CCT2 (BioGRID) [PMID 33961781]; CCT3 (IntAct/BioGRID) [PMID 28514442, 33961781]; CCT5 (BioGRID) [PMID 33961781]; CCT7 (IntAct/BioGRID) [PMID 28514442, 33961781]; CGGBP1 (BioGRID) [PMID 33961781]; COIL (IntAct/BioGRID/HPRD) [PMID 16713569]; COL8A2 (BioGRID) [PMID 33961781]; COPS2 (BioGRID) [PMID 33961781]; COPS3 (BioGRID) [PMID 33961781]; COPS5 (IntAct/BioGRID) [PMID 21145461]; COPS6 (IntAct/BioGRID) [PMID 19615732, 21145461]; COPS8 (BioGRID) [PMID 33961781]; CSH1 (BioGRID) [PMID 33961781]; CSH2 (BioGRID) [PMID 33961781]; CUL3 (IntAct/BioGRID) [PMID 19158078, 21145461, 28514442, 30190310, 33130828, 33961781 and 3 more]; DAXX (IntAct) [PMID 32296183]; DCUN1D1 (IntAct/BioGRID) [PMID 21145461]; DCX (BioGRID) [PMID 33961781].
KLHL8 interacts with DNAJA2 (BioGRID) [PMID 33961781]; DPYSL4 (BioGRID) [PMID 33961781]; ELAVL1 (BioGRID) [PMID 19322201]; GAS2L1 (BioGRID) [PMID 33961781]; GCDH (BioGRID) [PMID 33961781]; GEMIN8 (IntAct/BioGRID) [PMID 28514442, 33961781]; GPS1 (BioGRID) [PMID 33961781]; GSX2 (BioGRID) [PMID 33961781]; HIF1A (BioGRID) [PMID 34611473]; IGFBP5 (BioGRID) [PMID 33961781]; KCTD17 (BioGRID) [PMID 33961781]; KDM5A (BioGRID) [PMID 33961781]; LGALS7 (IntAct/BioGRID) [PMID 28514442, 33961781]; LGALS7B (IntAct/BioGRID) [PMID 28514442, 33961781]; MAGEB10 (BioGRID) [PMID 33961781]; MAPK9 (IntAct/BioGRID) [PMID 32296183]; NEU2 (BioGRID) [PMID 33961781]; NT5C1A (BioGRID) [PMID 33961781]; PAGE1 (BioGRID) [PMID 33961781]; PDCL3 (BioGRID) [PMID 33961781]; PDLIM7 (BioGRID) [PMID 33961781]; PNMT (IntAct/BioGRID) [PMID 32296183]; PPM1F (BioGRID) [PMID 32296183]; PPP1CC (BioGRID) [PMID 30344098]; PROSER2 (BioGRID) [PMID 33961781].
KLHL8 interacts with RAB11FIP5 (BioGRID) [PMID 33961781]; RACGAP1 (IntAct/BioGRID) [PMID 28514442, 33961781]; RAPSN (BioGRID) [PMID 19158078]; RBM45 (BioGRID) [PMID 33961781]; RBX1 (BioGRID) [PMID 33961781]; RIGI (BioGRID) [PMID 32513696]; RLBP1 (IntAct/BioGRID) [PMID 32296183]; SERPINF1 (IntAct/BioGRID) [PMID 28514442, 33961781]; SIGLEC5 (IntAct/BioGRID) [PMID 28514442, 33961781]; SNRNP70 (IntAct/BioGRID) [PMID 28514442, 33961781]; SNRPA (BioGRID) [PMID 35271311]; SNRPA1 (BioGRID) [PMID 33961781]; SNRPB2 (BioGRID) [PMID 33961781]; SNRPC (BioGRID) [PMID 33961781, 35271311]; SNRPF (IntAct/BioGRID) [PMID 28514442, 33961781, 35271311]; SNRPG (BioGRID) [PMID 33961781]; SP6 (BioGRID) [PMID 33961781]; SPHK1 (BioGRID) [PMID 33961781]; SQSTM1 (BioGRID) [PMID 33545068]; SULT2B1 (IntAct/BioGRID) [PMID 32296183]; TAF15 (IntAct/BioGRID) [PMID 28514442, 33961781]; TCEAL5 (BioGRID) [PMID 33961781]; TCP1 (BioGRID) [PMID 33961781]; TEX101 (IntAct/BioGRID) [PMID 32296183]; TP53I13 (IntAct/BioGRID) [PMID 32296183].
KLHL8 interacts with UBA5 (IntAct/BioGRID) [PMID 28514442, 33961781]; USP7 (IntAct/BioGRID/HPRD) [PMID 16713569]; WFDC1 (BioGRID) [PMID 33961781]; XAGE2 (BioGRID) [PMID 33961781]; YJU2B (BioGRID) [PMID 33961781]; ZNF444 (BioGRID) [PMID 33961781].
KLHL8 is in a complex with CUL3 (IntAct/CORUM) [PMID 14681455, 19158078, 24959344, 29249570, 35580799]; RBX1 (IntAct) [PMID 14681455, 19158078, 24959344, 29249570, 35580799].